Organism: Rattus norvegicus
Source: Rat Genome Database disease ontology annotations
Evidence codes: ISO sequence orthology; ISS sequence or structural similarity

Genes annotated directly (1):
- Ndrg1 (N-myc downstream regulated 1): ISO from CTD; ISO from OMIM; ISO from ClinVar PMID:10831399; 1 more

Disease: Charcot-Marie-Tooth disease type 4D
A Charcot-Marie-Tooth disease type 4 that has material basis in homozygous mutation in the N-myc downstream-regulated gene-1 (NDRG1) on chromosome 8q24.
Identifier: DOID:0110186
Synonyms: Charcot-Marie-Tooth disease, demyelinating, autosomal recessive, type 4D; Charcot-Marie-Tooth disease, demyelinating, type 4D; Charcot-Marie-Tooth neuropathy, type 4D; CMT4D; hereditary motor and sensory neuropathy, LOM type; HMSN4D
Parent terms: is a Charcot-Marie-Tooth disease type 4; is a autosomal recessive disease; is a Refsum disease
